Relations of Homo sapiens STK35 in curated interaction databases, through Pathway Commons

STK35 interacts with AK2 (IntAct/BioGRID) [PMID 32707033]; BMPR1B (BIND/HPRD) [PMID 15761153]; C1orf174 (IntAct/BioGRID) [PMID 28514442, 32707033, 33961781]; CDC37 (IntAct/BioGRID) [PMID 28514442, 32707033, 33961781]; CDC37L1 (IntAct/BioGRID) [PMID 28514442, 33961781]; CTDSPL2 (IntAct/BioGRID) [PMID 28514442, 32707033, 33961781, 35021089]; EDRF1 (BioGRID) [PMID 33961781]; ELAVL1 (BioGRID) [PMID 19322201]; FKBP5 (IntAct/BioGRID) [PMID 28514442, 33961781]; HSP90AA1 (IntAct/BioGRID) [PMID 28514442, 32707033, 33961781]; HSP90AA4P (IntAct) [PMID 28514442]; HSP90AA5P (IntAct/BioGRID) [PMID 28514442, 33961781]; HSP90AB1 (IntAct/BioGRID) [PMID 28514442, 32707033, 33961781]; HSP90AB3P (IntAct/BioGRID) [PMID 28514442, 33961781]; HSP90AB4P (IntAct/BioGRID) [PMID 28514442, 33961781]; HSPA8 (BioGRID) [PMID 33961781]; NEDD4L (BioGRID) [PMID 33117809]; OSBPL3 (IntAct/BioGRID) [PMID 32296183]; PDLIM1 (BIND/BioGRID/HPRD) [PMID 11973348]; PHKA1 (BioGRID) [PMID 28514442, 33961781]; PLEKHA4 (BioGRID) [PMID 31091453]; POLR2H (IntAct/BioGRID) [PMID 32707033]; PRR14L (IntAct/BioGRID) [PMID 28514442, 33961781]; SERPINB4 (IntAct/BioGRID) [PMID 32707033]; SMAD4 (BIND/HPRD) [PMID 15761153].
STK35 interacts with SMURF1 (BIND/HPRD) [PMID 15761153]; TFCP2 (IntAct/BioGRID) [PMID 28514442, 33961781]; TGFBR1 (BIND/HPRD) [PMID 15761153]; UBP1 (IntAct/BioGRID) [PMID 28514442, 33961781]; WDR6 (BioGRID) [PMID 33961781].